cytoplasmic translational termination
Mus musculus, Gene Ontology annotations

The process resulting in the release of a polypeptide chain from the ribosome in the cytoplasm, usually in response to a termination codon.

Identifier: GO:0002184
Parent terms: is a translational termination; part of cytoplasmic translation
Aspect: biological process
Evidence codes: IBA biological aspect of ancestor

Genes annotated directly (1):
- Etf1 (eukaryotic translation termination factor 1): involved in, IBA
